Organism: Mus musculus
Source: Mouse Genome Informatics, Mammalian Phenotype annotations of single-gene genotypes

Genes whose perturbation gives this phenotype (6):
- Gena135: Gena135/Gena135<+>
- Gria2 (glutamate receptor, ionotropic, AMPA2 (alpha 2)): Gria2<tm1Rsp>/Gria2<+> PMID:7502080
- Grin2a (glutamate receptor, ionotropic, NMDA2A (epsilon 1)): Grin2a<tm1Mim>/Grin2a<tm1Mim> PMID:7816096
- Mcoln3 (mucolipin 3): Mcoln3<Va>/Mcoln3<+>; Mcoln3<Va>/Mcoln3<Va>
- Parp6 (poly (ADP-ribose) polymerase family, member 6): Parp6<em1Msco>/Parp6<em1Msco> PMID:34067418
- Prrt2 (proline-rich transmembrane protein 2): Prrt2<tm1a(KOMP)Wtsi>/Prrt2<tm1a(KOMP)Wtsi> PMID:28007585

Phenotype: jumpy
marked by fitful, jerky movements
Identifier: MP:0001401
Parent terms: is a abnormal motor coordination/balance
